Organism: Mus musculus (genes given as human orthologs)
Source: Harmonizome dataset MPO Gene-Phenotype Associations
Set type: phenotype
Association: gene-phenotype associations from phenotyping studies of knockout mice
Measurement: association by various assays depending on phenotype

Genes (9):
TNF, IL7, LTB, LTA, MAP3K14, LTBR, TOX, TNFSF11, NFKB2

Gene set: absent mesenteric lymph nodes
absence of the lymph nodes located in the mesentery, of which there are 3 classes: ileocolic, juxtaintestinal mesenteric, and central superior group (Mammalian Phenotype Ontology, MP_0008465)
Link: http://www.informatics.jax.org/searches/Phat.cgi?id=MP:0008465
